PROC (Homo sapiens): relations recorded in MSigDB transcription factor motif sets

PROC has its expression controlled by FOXA1; FOXD3; HNF1A; PITX2.